GO term: CAAX-box protein maturation
Species: Arabidopsis thaliana
Database: Gene Ontology annotations
Description: A series of specific posttranslational modifications to the CAAX box region of CAAX box proteins. CAAX box proteins are eukaryotic proteins that contain a CAAX motif where the C is a cysteine, the two A residues are aliphatic amino acids and the X can be one of several amino acids. The CAAX-box proteins undergo three sequential, enzymatic, post-translational modifications essential to their targeting: First, the proteins are prenylated by one of two prenyltransferases called farnesyltransferase and geranylgeranyltransferase-I. Prenylation results in the covalent attachment of either farnesyl or geranylgeranyl isoprenoid groups to the cysteine in the CAAX box motif. Prenylation is followed by proteolytic removal of the last three amino acids of the protein (AAX). Finally, the newly exposed carboxylate group of the isoprenylcysteine is methylated by an ER-associated prenyl-dependent carboxylmethyltransferase.
Identifier: GO:0080120
Parent terms: is a protein maturation
Child terms with annotated genes: CAAX-box protein processing (3)
Aspect: biological process
Evidence codes: IDA direct assay; IEA electronic annotation; IGI genetic interaction

Genes annotated directly (2):
- ATSTE24 (Peptidase family M48 family protein): acts upstream of or within, IDA PMID:12039957 | involved in, IEA
- FACE2 (farnesylated protein-converting enzyme 2): acts upstream of or within, IGI with SGD:S000003878, SGD:S000004887 PMID:12928436 | involved in, IEA

Genes annotated directly: involved in, IEA (7):
- AT1G14270 (CAAX amino terminal protease family protein)
- AT4G17840 (CAAX protease self-immunity protein)
- AT2G03140 (alpha/beta-Hydrolases superfamily protein)
- AT3G26085 (CAAX amino terminal protease family protein)
- AT2G35260 (CAAX protease self-immunity protein)
- AT5G60750 (CAAX amino terminal protease family protein)
- AT2G20725 (CAAX amino terminal protease family protein)

Further genes annotated to more specific terms (1):
AT3G27110
